# spindle assembly

Organism: Rattus norvegicus
Source: Gene Ontology annotations
Aspect: biological process
Evidence codes: IBA biological aspect of ancestor; IEA electronic annotation; ISO sequence orthology; ISS sequence or structural similarity

The aggregation, arrangement and bonding together of a set of components to form the spindle, the array of microtubules and associated molecules that serves to move duplicated chromosomes apart.

Genes annotated directly (14):
- Cep63 (centrosomal protein 63): involved in, ISS; IBA
- Csnk1d (casein kinase 1, delta): involved in, IBA; ISO
- Golga2 (golgin A2): involved in, ISS; ISO
- Haus1 (HAUS augmin-like complex, subunit 1): involved in, IEA; ISS; IBA; ISO
- Haus4 (HAUS augmin-like complex, subunit 4): involved in, IEA; IBA; ISO
- Haus5 (HAUS augmin-like complex, subunit 5): involved in, IEA; IBA; ISO
- Haus7 (HAUS augmin-like complex, subunit 7): involved in, IBA; IEA; ISO
- Haus8 (HAUS augmin-like complex, subunit 8): involved in, ISS; IBA; ISO
- Kif11 (kinesin family member 11): acts upstream of or within, ISO | involved in, IEA
- Map9 (microtubule-associated protein 9): involved in, IEA
- Nek2 (NIMA-related kinase 2): involved in, IEA
- Rps3l1 (ribosomal protein S3 like 1): involved in, IEA
- Sac3d1 (SAC3 domain containing 1): acts upstream of or within, ISO | involved in, IBA
- Stard9 (StAR-related lipid transfer domain containing 9): involved in, IBA; ISO

Genes annotated directly: involved in, IBA (9):
- Tubgcp5 (tubulin gamma complex component 5)
- Mapre2 (microtubule-associated protein, RP/EB family, member 2)
- Ppp2r1a (protein phosphatase 2 scaffold subunit A alpha)
- Mapre3 (microtubule-associated protein, RP/EB family, member 3)
- Ppp2r1b (protein phosphatase 2 scaffold subunit A beta)
- Tubgcp3 (tubulin gamma complex component 3)
- Mapre1 (microtubule-associated protein, RP/EB family, member 1)
- Tubgcp6 (tubulin gamma complex component 6)
- Tubgcp4 (tubulin gamma complex component 4)

Genes annotated directly: acts upstream of or within, ISO (12):
Bcas2, Cenpv, Ckap2l, Dicer1, Fbxo30, Fbxo5, Tubb1, Tubb3, Tubb4a, Tubb4b, Tubb5, Tubb6

Genes annotated directly: involved in, IEA; ISO (7):
- Gtf2b (general transcription factor IIB)
- Haus2 (HAUS augmin like complex subunit 2)
- Haus3 (HAUS augmin-like complex, subunit 3)
- Haus6 (HAUS augmin like complex subunit 6)
- Ino80 (INO80 complex ATPase subunit)
- Poln (DNA polymerase nu)
- Rcc1 (regulator of chromosome condensation 1)

Genes annotated directly: involved in, ISO (4):
- Hdac3 (histone deacetylase 3)
- Kash5 (KASH domain containing 5)
- Ncor1 (nuclear receptor co-repressor 1)
- Rps3 (ribosomal protein S3)

Further genes annotated to more specific terms (68):
- Aaas (aladin WD repeat nucleoporin)
- Abraxas1 (abraxas 1, BRCA1 A complex subunit)
- Abraxas2 (abraxas 2, BRISC complex subunit)
- Arhgef10 (Rho guanine nucleotide exchange factor 10)
- Asb7 (ankyrin repeat and SOCS box-containing 7)
- Aspm (assembly factor for spindle microtubules)
- Aurka (aurora kinase A)
- Aurkb (aurora kinase B)
- Bccip (BRCA2 and CDKN1A interacting protein)
- Ccdc61 (coiled-coil domain containing 61)
- Ccdc66 (coiled-coil domain containing 66)
- Ccdc69 (coiled-coil domain containing 69)
- Ccnb2 (cyclin B2)
- Cdc20 (cell division cycle 20)
- Cenpe (centromere protein E)
- Cep192 (centrosomal protein 192)
- Chek2 (checkpoint kinase 2)
- Clasp2 (cytoplasmic linker associated protein 2)
- Cltc (clathrin heavy chain)
- Dcaf13 (DDB1 and CUL4 associated factor 13)
- Ddb1 (damage-specific DNA binding protein 1)
- Flna (filamin A)
- Incenp (inner centromere protein)
- Kansl1 (KAT8 regulatory NSL complex subunit 1)
- Kansl3 (KAT8 regulatory NSL complex subunit 3)
- Khdc3 (KH domain containing 3, subcortical maternal complex member)
- Kif15 (kinesin family member 15)
- Kif23 (kinesin family member 23)
- Kif2a (kinesin family member 2A)
- Kif3b (kinesin family member 3B)
- Kif4a (kinesin family member 4A)
- Kifc1 (kinesin family member C1)
- Kpnb1 (karyopherin subunit beta 1)
- Lsm14a (LSM14A mRNA processing body assembly factor)
- Lzts2 (leucine zipper tumor suppressor 2)
- Map10 (microtubule-associated protein 10)
- Mastl (microtubule associated serine/threonine kinase-like)
- Misp (mitotic spindle positioning)
- Mlh1 (mutL homolog 1)
- Mybl2 (MYB proto-oncogene like 2)
- Mzt1 (mitotic spindle organizing protein 1)
- Ndc80 (NDC80 kinetochore complex component)
- Numa1 (nuclear mitotic apparatus protein 1)
- Pibf1 (progesterone immunomodulatory binding factor 1)
- Poldip2 (DNA polymerase delta interacting protein 2)
- Prc1 (protein regulator of cytokinesis 1)
- Prickle1 (prickle planar cell polarity protein 1)
- Pten (phosphatase and tensin homolog)
- Rab11a (RAB11a, member RAS oncogene family)
- Racgap1 (Rac GTPase-activating protein 1)
- Rangrf (RAN guanine nucleotide release factor)
- Rhoa (ras homolog family member A)
- Septin1 (septin 1)
- Ska1 (spindle and kinetochore associated complex subunit 1)
- Ska2 (spindle and kinetochore associated complex subunit 2)
- Ska3 (spindle and kinetochore associated complex subunit 3)
- Smc1a (structural maintenance of chromosomes 1A)
- Smc3 (structural maintenance of chromosomes 3)
- Spice1 (spindle and centriole associated protein 1)
- Stag1 (STAG1 cohesin complex component)
- Stag2 (STAG2 cohesin complex component)
- Tpx2 (TPX2, microtubule nucleation factor)
- Uhrf1 (ubiquitin-like with PHD and ring finger domains 1)
- Wapl (WAPL cohesin release factor)
- Washc1 (WASH complex subunit 1)
- Washc5 (WASH complex subunit 5)
- Wrap73 (WD repeat containing, antisense to TP73)
- Zfp207 (zinc finger protein 207)

Identifier: GO:0051225
Synonyms: bipolar spindle biosynthesis; bipolar spindle formation; spindle biosynthesis; spindle formation
Parent terms: is a spindle organization; is a membraneless organelle assembly; part of chromosome segregation
Child terms with annotated genes: spindle midzone assembly (10); anastral spindle assembly (1); meiotic spindle assembly (19); mitotic spindle assembly (51)
